Gene list: abnormality of the middle phalanges of the hand
Species: Homo sapiens
Database: Harmonizome dataset HPO Gene-Disease Associations
Description: An anomaly of middle phalanx of finger. (Human Phenotype Ontology, HP_0009833)
Link: http://compbio.charite.de/hpoweb/showterm?id=HP:0009833
Set type: phenotype
Association: gene-phenotype associations by mapping disease genes to disease phenotypes
Measurement: association by data aggregation

Genes (36):
- FGFR2 (fibroblast growth factor receptor 2)
- H19 (H19 imprinted maternally expressed transcript)
- COL10A1 (collagen type X alpha 1 chain)
- RBBP8 (RB binding protein 8, endonuclease)
- FGF10 (fibroblast growth factor 10)
- TRPS1 (transcriptional repressor GATA binding 1)
- ROR2 (ROR family WNT receptor 2)
- BMP2 (bone morphogenetic protein 2)
- PCNT (pericentrin)
- EIF2AK3 (eukaryotic translation initiation factor 2 alpha kinase 3)
- FGFR3 (fibroblast growth factor receptor 3)
- HOXA13 (homeobox A13)
- TRPV4 (transient receptor potential cation channel subfamily V member 4)
- GJA1 (gap junction protein alpha 1)
- MEGF8 (multiple EGF like domains 8)
- COL2A1 (collagen type II alpha 1 chain)
- FGFR1 (fibroblast growth factor receptor 1)
- FIG4 (FIG4 phosphoinositide 5-phosphatase)
- SLC26A2 (solute carrier family 26 member 2)
- PTDSS1 (phosphatidylserine synthase 1)
- BMPR1B (bone morphogenetic protein receptor type 1B)
- HOXD13 (homeobox D13)
- BMP4 (bone morphogenetic protein 4)
- PHF6 (PHD finger protein 6)
- IHH (Indian hedgehog signaling molecule)
- NFIX (nuclear factor I X)
- KMT2A (lysine methyltransferase 2A)
- LMNA (lamin A/C)
- GATA1 (GATA binding protein 1)
- RAB23 (RAB23, member RAS oncogene family)
- TFAP2B (transcription factor AP-2 beta)
- RUNX2 (RUNX family transcription factor 2)
- GDF5 (growth differentiation factor 5)
- WNT5A (Wnt family member 5A)
- NOG (noggin)
- MIR17HG (miR-17-92a-1 cluster host gene)
